# chromosome segregation: abnormal

Organism: Saccharomyces cerevisiae S288C
Source: Saccharomyces Genome Database phenotype annotations

The physical separation of chromosomes and their distribution to two or more sets during mitosis or meiosis.

Genes whose perturbation gives this phenotype (79):
- MPS1 (serine/threonine/tyrosine protein kinase MPS1): conditional, homozygous diploid, elevated temperature (36°C), accumulation of cells with elevated DNA content due to chromosome missegregation PMID:1869587; conditional, classical genetics, cdc34-2 block release, severe defects in chromosome segregation in cells released from a cdc34-2 block and arrested in late PMID:15668173; conditional, classical genetics, elevated temperature (34°C), massive chromosome missegregation PMID:32307893
- CSE1 (importin-alpha export receptor): conditional, classical genetics, permissive temperature (30°C), elevated rate of chromosome loss PMID:8336709
- CTF3 (Ctf3p): unspecified, classical genetics, frequency of chromosomal loss increased 10-100 fold in strain disomic for chromosome III PMID:3064490
- SGT1 (co-chaperone SGT1): conditional, classical genetics, elevated temperature (37°C), dramatic increase in chromosome missegregation PMID:10445024
- NUP170 (Nup170p): null, homozygous diploid PMID:11290711; unspecified, homozygous diploid PMID:11290711
- SPT2 (Spt2p): null, classical genetics, increased loss of chromosome III PMID:2072912
- BCY1 (cAMP-dependent protein kinase regulatory subunit BCY1): null, heterozygous diploid, elevated frequency of chromosome loss PMID:21572441
- SPC72 (gamma-tubulin complex subunit SPC72): conditional, classical genetics, elevated temperature (37°C), increased percentage of large budded cells from 20% in wt to 40%; 70% of these cells had unsegregate PMID:9606209
- SCM3 (Scm3p): repressible, classical genetics, chromosomes in large budded cells aberrantly segregate to one cell body (59%), or remain extended ac PMID:17569568; null, classical genetics PMID:17574026
- BUB1 (protein kinase BUB1): reduction of function, classical genetics PMID:32328625
- MIF2 (Mif2p): conditional, classical genetics, elevated temperature (37°C), single mass of nuclear DNA located at or extending across the mother bud neck, and often stretched;  PMID:8408221; conditional, classical genetics, permissive temperature (23°C), increased rate of loss of chromosome I (50-fold) and CDEI-deleted chromosome I (> 500-fold) PMID:7579695
- CDC45 (DNA replication initiation factor CDC45): conditional, homozygous diploid, reduced temperature (15°C), increased frequency of chromosome loss PMID:2044962
- CHL4 (Chl4p): unspecified, classical genetics, frequency of chromosomal loss increased 10-100 fold in strain disomic for chromosome III PMID:3064490
- SPC24 (kinetochore-associated Ndc80 complex subunit SPC24): conditional, classical genetics, elevated temperature (36°C), centromeres fail to split during spindle elongation, some centromeres detach from spindle PMID:11266451; conditional, classical genetics, elevated temperature (37°C), assemble and elongate spindle in absence of chromosome segregation; defect not detected by mitotic c PMID:11952896
- CBF1 (Cbf1p): null, classical genetics PMID:2185892; null, classical genetics PMID:2188087
- IES6 (Ies6p): null, classical genetics, defect in retention of CEN/ARS plasmids relative to wt; substantial reduction in viability caused by PMID:23207916
- ZIP1 (Zip1p): reduction of function, homozygous diploid, randomized segregation of a mini-chromosome in a mutant where chromosome pairing is eliminated PMID:38670094
- IPL1 (aurora kinase): repressible, classical genetics, chromosomal segregation during meiosis I and II is inaccurate PMID:17289568
- MAD2 (spindle checkpoint protein MAD2): null, homozygous diploid, in dyad formers, mutant cells that undergo one meiotic division, sister chromatids separate inapprop PMID:21697504
- MPS2 (Mps2p): conditional, homozygous diploid, elevated temperature (36°C), accumulation of cells with elevated DNA content due to chromosome missegregation PMID:1869587
- MTW1 (MIND complex subunit MTW1): conditional, classical genetics, elevated temperature (36°C) PMID:10761928
- IRR1 (cohesin subunit IRR1): reduction of function, heterozygous diploid, F658G substitution in Irr1-1p causes chromosome segregation defect in both mitosis and meiosis PMID:18617290
- CSE2 (Cse2p): conditional, classical genetics, permissive temperature (30°C), elevated rate of chromosome loss PMID:8336709; null, classical genetics, elevated rate of chromosome loss PMID:8336709
- NSL1 (MIND complex subunit NSL1): conditional, classical genetics, elevated temperature (36°C) | alpha-factor block release, segregation defect in cells with anaphase spindles; 22% PMID:14565975
- CTF4 (chromatin-binding protein CTF4): null, homozygous diploid, during meiosis; low spore viability PMID:15226378
- RFC5 (replication factor C subunit 5): conditional, classical genetics, elevated temperature (37°C) | nocodazole treatment (increase PMID:12665596
- CIN8 (kinesin motor protein CIN8): null, classical genetics, decreased coordinated movement of pericentromeres PMID:24189271; null, classical genetics, sporulation media, Increased aneuploidy and homolog pairing defect observed PMID:31964755
- YPR015C (uncharacterized protein): overexpression, classical genetics, increased rate of loss of centromere plasmids PMID:18617996
- DCC1 (Dcc1p): null, homozygous diploid, during meiosis; low spore viability PMID:15226378
- BRN1 (condensin subunit BRN1): conditional, classical genetics, elevated temperature (37°C), stretched chromosomes; dumbbell-shaped DNA mass in large budded cells extends through the bud neck a PMID:10749930; conditional, classical genetics, elevated temperature (37°C), decreased coordinated movement of pericentromeres PMID:24189271
- CHL1 (DNA helicase): repressible, classical genetics, defect in sister chromatid cohesion during S phase PMID:15226378; null, homozygous diploid, during meiosis; low spore viability PMID:15226378
- YBP2 (Ybp2p): null, classical genetics, moderate chromosome-missegregation defect; 1.0% chromosome fragment loss PMID:18286174
- RTS1 (protein phosphatase 2A regulatory subunit RTS1): null, classical genetics PMID:24945276
- ECO1 (Eco1p): conditional, classical genetics, elevated temperature (37°C), increased rate of chromosome loss PMID:9990856
- LRS4 (Lrs4p): null, homozygous diploid, required for accurate segregation during meiosis I PMID:12689592
- MEK1 (serine/threonine protein kinase MEK1): null, homozygous diploid, meiotic anaphase I, increase in the percent of chromosome IV misegregation in meiotic anaphase I from < 2% in wt cells t PMID:37018287
- DSN1 (MIND complex subunit DSN1): conditional, classical genetics, elevated temperature (36°C) | alpha-factor block release, aploid cell accumulate; 41% PMID:14565975; reduction of function, homozygous diploid, required for accurate chromosome segregation during meiosis I PMID:23861669
- KAP123 (karyopherin KAP123): null, classical genetics PMID:19761543
- STU2 (Stu2p): reduction of function, classical genetics, errors in chromosome segregation; chromosome biorientation defects PMID:33591274
- SLK19 (Slk19p): null, classical genetics PMID:16443750
- FAB1 (1-phosphatidylinositol-3-phosphate 5-kinase): conditional, classical genetics, elevated temperature (37°C), formation of aploid and binucleate cells (fab phenotype) PMID:7663021; null, classical genetics, permissive temperature (23°C), formation of aploid and binucleate cells (fab phenotype) PMID:7663021
- CSM1 (Csm1p): null, homozygous diploid, required for accurate segregation during meiosis I PMID:12689592; unspecified, homozygous diploid PMID:15023545
- SMT3 (SUMO family protein SMT3): reduction of function, classical genetics PMID:23547032
- SPC105 (kinetochore-microtubule binding complex subunit SPC105): conditional, classical genetics, elevated temperature (36°C) | alpha-factor block release, segregation failure; 5-14% of cells PMID:14565975
- MCM7 (DNA replication licensing factor MCM7): conditional, homozygous diploid, elevated temperature (37°C), increased frequency of chromosome loss PMID:2044962
- RPN12 (proteasome regulatory particle lid subunit RPN12): conditional, homozygous diploid PMID:8143766
- MCD1 (kleisin alpha): conditional, classical genetics, elevated temperature (37°C), sister chromatids separate prematurely (30 min. vs 45 min. in wt) in synchronized cultures PMID:9335333; conditional, classical genetics, elevated temperature (37°C) | nocodazole treated, sister chromatids separate after damage to the mitotic spindle (69% vs. 17% in wt) PMID:9335333; conditional, classical genetics, elevated temperature (37°C) | hydroxyurea block release, cells have a stretched nuclear DNA mass and partially elongated spindles, and a reduction in mitotic PMID:9335334
- PAC10 (tubulin-binding prefolding complex subunit PAC10): null, classical genetics PMID:16415341
- SGO1 (Sgo1p): null, classical genetics, mitotic chromosome instability and random chromosome segregation at meiosis II PMID:14730319
- ATG11 (autophagy protein ATG11): null, classical genetics, nocodazole (15μg/ml), null mutant displays a significant increase in mono-oriented kinetochores and a corresponding reduct PMID:40173187
- MAM1 (Mam1p): null, homozygous diploid, meiosis I PMID:15226378
- CTF8 (Ctf8p): null, homozygous diploid, during meiosis; low spore viability PMID:15226378
- NBL1 (borealin): conditional, classical genetics, permissive temperature (25°C), missegregate a GFP-labeled CEN3 proximal region (17%); increased proportion of metaphase cells (40%  PMID:19158380
- PDS1 (securin): null, classical genetics, high rate of chromosome loss causes mutant to frequently give rise to inviable or slow-growing proge PMID:8601616
- CMD1 (calmodulin): conditional, homozygous diploid, permissive temperature (30°C), increased frequency of chromosome loss PMID:1469052
- PLC1 (phosphatidylinositol phospholipase C): conditional, homozygous diploid, permissive temperature (24°C), chromosome segregation in strain disomic for chr III with mutant centromere (3X69); 10-fold increase PMID:8391635; conditional, homozygous diploid, semi-permissive temperature (30°C), chromosome segregation in strain disomic for chrIII with mutant centromere (3X69); 32-fold increase  PMID:8391635
- MMS21 (SUMO ligase MMS21): reduction of function, classical genetics, alpha-factor block release | pulsed with methyl methane sulf, gross chromosome missegregation in anaphase PMID:20571088; reduction of function, homozygous diploid PMID:24185997
- POL31 (DNA-directed DNA polymerase delta subunit POL31): conditional, classical genetics, chromosome III missegregation rate 20X that of wild type PMID:7567461
- RFC4 (replication factor C subunit 4): conditional, classical genetics, elevated temperature (37°C) | nocodazole treatment, 18% of rfc4-20 cells had precociously separated sisters (vs. 5% in wild type) PMID:11389843
- MCM21 (Mcm21p): null, classical genetics, decreased coordinated movement of pericentromeres PMID:24189271
- RFA1 (replication factor A subunit protein RFA1): overexpression, classical genetics, delay or arrest with an increase in large-budded cells, ~73% of which exhibit a butterfly-shaped nuc PMID:18617996
- CDC5 (polo kinase CDC5): conditional, classical genetics, Observed increased cohesion complex at centromeres and increased chromosome loss PMID:27226485; null, classical genetics, non-permissive temperature of 37C PMID:32099015
- CSE4 (centromeric DNA-binding histone H3-like protein CSE4): repressible, classical genetics PMID:16207811
- NDC1 (Ndc1p): conditional, classical genetics, reduced temperature (13°C), all chromosomes delivered to a single daughter cell PMID:3510081
- BUB3 (Bub3p): reduction of function, classical genetics PMID:32328625
- SMC5 (DNA repair ATPase SMC5): conditional, classical genetics, elevated temperature (36°C) | alpha-factor block release | p, gross chromosome missegregation in anaphase PMID:20571088
- SLN1 (histidine kinase): conditional, classical genetics, elevated temperature (37°C) | metaphase-block release, constitutive activation of Hog1p in metaphase-synchronized cells delays and impairs the segregation  PMID:32265285
- NSE5 (Smc5-Smc6 complex subunit NSE5): conditional, classical genetics, elevated temperature (37°C), missegregation of DNA-based tags located between the rDNA and the telomere PMID:17347440
- BIR1 (survivin): conditional, classical genetics, elevated temperature (37°C), biorientation defect PMID:19056681
- INO80 (chromatin-remodeling ATPase INO80): null, classical genetics, defect in retention of CEN/ARS plasmids relative to wt; altered centromeric chromatin and enrichment PMID:23207916
- SMC3 (cohesin subunit SMC3): conditional, classical genetics, increased sister chromatid separation PMID:18653894; reduction of function, classical genetics, increased sister chromatid separation PMID:18653893
- JHD2 (histone demethylase): overexpression, classical genetics, increased chromosome missegregation based on the frequency of loss of a chromosome fragment (CF) usi PMID:40523001
- SWC4 (Swc4p): null, classical genetics, some binucleate cells fail to divide, with one progeny containing two DAPI signals of equal density  PMID:37230009
- SHP1 (protein phosphatase regulator SHP1): null, classical genetics, impaired chromosome bi-orientation PMID:23418575
- SMC6 (DNA repair protein SMC6): conditional, classical genetics, elevated temperature (37°C) | alpha-factor block release, repetitive regions (rDNA and telomeres) are missegregated during the first anaphase PMID:15793567; conditional, classical genetics, elevated temperature (37°C), missegregation of DNA-based tags located between the rDNA and the telomere PMID:17347440; conditional, classical genetics, elevated temperature (36°C) | alpha-factor block release | p, gross chromosome missegregation in anaphase PMID:20571088
- KIP1 (Kip1p): null, classical genetics, decreased coordinated movement of pericentromeres PMID:24189271
- CTF18 (Ctf18p): null, homozygous diploid, during meiosis; low spore viability PMID:15226378
- SPC97 (gamma-tubulin-complex subunit SPC97): overexpression, classical genetics, delay or arrest with an increase in large-budded cells, many of which exhibit a butterfly-shaped nuc PMID:18617996
- MCM5 (MCM DNA helicase complex subunit MCM5): conditional, heterozygous diploid, elevated temperature (37°C), increased frequency of chromosome loss PMID:2044962

Child terms with annotated genes: chromosome segregation: abnormal (cincreasin) (1); chromosome segregation: abnormal (calcium(2+)) (1)
